Transcription factor: TFCP2 (transcription factor CP2)
Species: Homo sapiens
Database: ChEA3 tissue library, cervix
Content: genes co-expressed with the factor in samples of this tissue

Co-expressed genes (300):
CMBL, DROSHA, MAGEA6, HOXC10, AIFM1, OTUD5, RPL14, MKRN2, LAS1L, UBAP2L, CAPRIN1, UTP14A, UBFD1, HSPA9, LTAP1, MAP2K5, GARS1, SIRT3, SMARCC1, EEF1G, FAHD2B, SPR, EIF3F, ABCF2, TRAP1,
UCK2, GMDS, IMPDH2, PRPF19, PHGDH, PRDX2, NDUFS3, ADGRF5P1, EIF2AK1, XPO7, SH2D4A, EXOC3, GLCCI1, GPATCH4, PRAF2, NOLC1, HAUS7, NONO, DCAF1, CRTAP, ENTR1, RPL29, GAL, AAAS, ARHGAP17,
PEBP1, NOC2L, HIRA, SEC13, UBQLN4, CCT3, PPME1, TBL1X, NAXE, ZNF622, COPZ1, DKC1, CHRM3, DAP3, TMEM183A, CCAR2, EIF3B, JTB, ST3GAL4, SLC35C1, QARS, LARS2, AIFM2, CCT5, ERP29,
PRAME, XXYLT1, UQCRC1, SUPT6H, TATDN2, ATP5MC2, NAT10, WDR46, EIF2B1, H3P6, IMPA2, KCNQ4, YARS1, MRPS24, MRPS27, DNAJA3, AIMP2, RPL37, MYO5BP2, SSRP1, DDX23, FTH1P20, WIPI2, MRPL37, NDUFS2,
TARS1, NSUN2, SMIM10, RNF216, NKRF, GABRA3, TMED3, MRM3, RTL6, JPH3, C10orf90, UBL7, ASB9, GEMIN5, TYMS, BRIX1, PAIP1, MCCC2, UBE2Q1, ACP2, ERAL1, TUFM, RP5-1022E24.6, PRDX6, KRI1,
POC1A, ASS1, SND1, RFX5, NNMT, CSTF2, POLD2, MDH2, VWA5A, BUD23, MEN1, ECHS1, ZNF384, ELP5, AARS1, RBBP7, SRM, ASB13, NME1-NME2, SMOC1, ACAA2, SMKR1, CDK16, MAP7, PRKAG1,
COPS6, RP11-371A22.1, PRPS1, FARSA, C1QBP, C5orf22, BOD1, CATSPER3, BACE2, MAP4, INTS9, FTH1P8, STIP1, PDCD6, UNG, MRPL10, COPA, FLOT1, NPRL3, UBTF, SLC25A23, TOR3A, RBM10, PFKM, ATP5F1B,
GPD1L, RPSAP54, RP11-156P1.2, MAGEA1, RRP9, CHCHD4, SMARCD1, AC068134.10, PQBP1, SLC25A3, SF3B2, SHMT2, SEPTIN6, QRICH1, TBL2, SNRPA, BAG2, KCNH4, PRELID1, RNF182, DAP, HOXC9, ACTR8, ANKH, MAP2K6,
ASCC2, PSMD4, RPL36A, CERS1, JAGN1, ABCB7, NUP188, OR2B6, GPKOW, TMEM38A, FLOT2, SLC25A6, HADH, COX5A, FEN1, SART3, BASP1, CPSF7, TUBG1, DPPA2, COA4, ZDHHC9, ZIC2, RAP1GAP, HSD17B10,
CTRL, RPL27A, DCTN1, PTPMT1, CCDC86, CLPB, NCAPD3, NLE1, PEDS1-UBE2V1, MED12, CS, IMMT, PSMD3, SLC1A1, C8orf33, KDELR2, WBP11, TIMELESS, LSM4, MRPL2, HSBP1L1, PSAT1, AHSA1, USP39, RNF40,
RPUSD2, EIF3D, NME1, MFF, USP21, MCM7, SARS1, PSMB4, CSPG5, EEF2, DNAJC11, USP19, ERI3, AATF, COBL, HOXC8, DNAAF5, MTCH2, POLR3D, CUEDC2, PA2G4, MRTO4, MTRR, PRCC, POU3F2,
TMEM214, CCT7, GTF3A, HAX1, SLC29A3, RP11-627K11.1, EXOSC5, ZSCAN21, RPA1, CLNS1A, RNASEH2A, RCOR2, EDC3, SDHA, RPL4, BST2, TCF3, RBPMS2, EIF3FP3, TSR2, SCAMP3, PDE1A, PIERCE1, SMYD5, GATB
